# Senior-Loken syndrome 8

Organism: Rattus norvegicus
Source: Rat Genome Database disease ontology annotations
Evidence codes: ISO sequence orthology

A Senior-Loken syndrome that has material basis in homozygous or compound heterozygous mutation in the WDR19 gene on chromosome 4p14.

Genes annotated directly (1):
- Wdr19 (WD repeat domain 19): ISO from OMIM; ISO from ClinVar PMID:16199547

Identifier: DOID:0061282
Synonyms: SLSN8
Parent terms: is a Senior-Loken syndrome
